normal protein localization to chromatin at long terminal repeat
Schizosaccharomyces pombe, PomBase single-locus phenotype annotations

A cell phenotype observed in the vegetative growth phase of the life cycle in which the localization of a protein to chromatin at long terminal repeat regions is normal (i.e. indistinguishable from wild type).

Identifier: FYPO:0005082
Synonyms: normal protein localisation to chromatin at long terminal repeat; normal protein localization to chromatin at long terminal repeat during vegetative growth; normal protein localization to chromatin at LTR
Parent terms: is a normal protein localization to chromatin during vegetative growth

Genes whose perturbation gives this phenotype (2):
- clr4 (histone lysine H3-K9 methyltransferase (Suv39) Clr4): clr4delta (deletion, Chromatin immunoprecipitation experiment) PMID:21151114
- sfh1 (RSC complex subunit Sfh1): sfh1-13 (amino_acid_mutation, Not assayed or wild type, Chromatin immunoprecipitation experiment) PMID:30155942
